Pancreatic elastase 1 (CELA1)
Therapeutic Target Database, successful target

Gene: CELA1
Synonyms: Elastase; CELA1
Class: Peptidase
EC number: EC 3.4.21.36
Function: Acts upon elastin.

Drugs by highest clinical status
Approved: Erdosteine (modulator); Alpha 1-PI (inhibitor)
Phase 3: Sivelestat (inhibitor)
Terminated: WIN-63759 (modulator); SSR-69071 (inhibitor); SYN-1134 (inhibitor); PBI-1101 (inhibitor); Mdl 101,146 (inhibitor)
Investigative: (Tert-Butyloxycarbonyl)-Alanyl-Alanyl-Amine (inhibitor); Acetyl-Pro-Ala-Pro-Ala-trifluoro methane (inhibitor); (2-BROMOETHYL)(2-'FORMYL-4'-AMINOPHENYL) ACETATE (inhibitor); Para-Isopropylaniline (inhibitor); Acetyl-Ala-Ala-Pro-Ala-trifluromethane (inhibitor); MOLASSAMIDE (inhibitor); Dimethylformamide (inhibitor); Grassystatin a (inhibitor); Acetate Ion (inhibitor)
